Organism: Mus musculus
Source: Enrichr library miRTarBase 2017
Set type: experimentally supported targets of a microRNA
Resource: http://mirtarbase.mbc.nctu.edu.tw/

Genes (10):
- Aim2 (absent in melanoma 2)
- Cpeb1 (cytoplasmic polyadenylation element binding protein 1)
- Grk4 (G protein-coupled receptor kinase 4)
- Ilf3 (interleukin enhancer binding factor 3)
- Kcnj10 (potassium inwardly-rectifying channel, subfamily J, member 10)
- Peg3 (paternally expressed 3)
- Rs1 (retinoschisis (X-linked, juvenile) 1 (human))
- Tceanc2 (transcription elongation factor A (SII) N-terminal and central domain containing 2)
- Tet2 (tet methylcytosine dioxygenase 2)
- ZNF253

Set: mmu-miR-1931
